GO term: gap junction channel activity involved in bundle of His cell-Purkinje myocyte electrical coupling
Species: Mus musculus
Database: Gene Ontology annotations
Description: A wide pore channel activity that enables a direct cytoplasmic connection from a bundle of His cell to a Purkinje myocyte. The gap junction passes electrical signals between the cells contributing to cardiac conduction.
Identifier: GO:0086078
Parent terms: is a gap junction channel activity involved in cardiac conduction electrical coupling
Aspect: molecular function
Evidence codes: IEA electronic annotation; IMP mutant phenotype; ISO sequence orthology

Genes annotated directly (1):
- Gja5 (gap junction protein, alpha 5): enables, IMP PMID:26786475; IEA; ISO
